TE-5
Homo sapiens, Harmonizome dataset Sanger Dependency Map Cancer Cell Line Proteomics

cell line derived from Esophageal Squamous Cell Carcinoma Tumour (Cell Model Passports, SIDM00347)

Link: https://cellmodelpassports.sanger.ac.uk/passports/SIDM00347
Set type: cell line
Association: gene-cell line associations by differential expression of genes across cell lines
Measurement: protein expression by mass spectrometry

Higher abundance (98):
ACOT9, ADGRG1, AGPS, AIFM2, AKAP9, ALDH18A1, AMFR, BANF1, BNIP1, BRINP1, C11orf98, C1orf35, CANX, CCDC86, CDC50A, COQ9, CPSF7, CSNK2A2, CTNNA2, CTNND1, CYP51A1, DAAM1, DDX21, DHRS7, DIDO1,
EHMT1, EIF1AX, EIF2S1, EMC2, EMC8, ERAL1, FAF2, FDFT1, FLVCR1, GAN, GFM1, GHDC, GLYR1, GNB3, GNPAT, GOT2, HERC2, HMOX2, HNRNPAB, ISCA2, KPNA4, L1RE1, LAMP2, LSG1, MARK2,
MCTP1, MKI67, MRPL11, MRPL14, MRPS23, MRPS28, MRRF, MTND2P3, MTO1, NOP10, NPM1, OAT, OPA1, PAK1IP1, PKP2, PLEKHG3, PLXNA1, POSTN, PPAN, PPHLN1, PRKCSH, PRPF19, PRPF6, PTBP2, PTPN1,
PYCR2, RAB12, RAB1B, RAB6A, RBM25, RBM34, RBMX2, RNF168, RNPS1, SART1, SDHAF3, SLC1A3, STOM, STX17, SYPL1, THOC3, TIMM10, TMX1, TMX2, UCP1, ZDHHC5, ZFP91, ZFPL1

Lower abundance (99):
- AKAP8L (A-kinase anchoring protein 8 like)
- COMMD5 (COMM domain containing 5)
- RPL28 (ribosomal protein L28)
- EIF2B4 (eukaryotic translation initiation factor 2B subunit delta)
- VPS11 (VPS11 core subunit of CORVET and HOPS complexes)
- SFN (stratifin)
- DFFA (DNA fragmentation factor subunit alpha)
- NUB1 (negative regulator of ubiquitin like proteins 1)
- PIN4 (peptidylprolyl cis/trans isomerase, NIMA-interacting 4)
- NPHS1 (NPHS1 adhesion molecule, nephrin)
- PPP2R5D (protein phosphatase 2 regulatory subunit B'delta)
- STMN2 (stathmin 2)
- QDPR (quinoid dihydropteridine reductase)
- CD59 (CD59 molecule (CD59 blood group))
- COL1A1 (collagen type I alpha 1 chain)
- C9orf50 (chromosome 9 open reading frame 50)
- BCL7B (BAF chromatin remodeling complex subunit BCL7B)
- ACOT13 (acyl-CoA thioesterase 13)
- SRSF2 (serine and arginine rich splicing factor 2)
- ADIRF (adipogenesis regulatory factor)
- PRR36 (proline rich 36)
- CRELD2 (CRELD disulfide isomerase 2)
- HMGN1 (high mobility group nucleosome binding domain 1)
- CAPZA2 (capping actin protein of muscle Z-line subunit alpha 2)
- RWDD4 (RWD domain containing 4)
- ZBTB48 (zinc finger and BTB domain containing 48)
- BRAT1 (BRCA1 associated ATM activator 1)
- TECPR2 (tectonin beta-propeller repeat containing 2)
- COLGALT2 (collagen beta(1-O)galactosyltransferase 2)
- SNAPIN (SNAP associated protein)
- NDUFB11 (NADH:ubiquinone oxidoreductase subunit B11)
- RAPH1 (Ras association (RalGDS/AF-6) and pleckstrin homology domains 1)
- CHCHD3 (coiled-coil-helix-coiled-coil-helix domain containing 3)
- BKGD (beta-keto-L-gulonate decarboxylase)
- TPPP (tubulin polymerization promoting protein)
- KHDRBS1 (KH RNA binding domain containing, signal transduction associated 1)
- TOM1 (target of myb1 membrane trafficking protein)
- NECTIN3 (nectin cell adhesion molecule 3)
- TRIM28 (tripartite motif containing 28)
- LPXN (leupaxin)
- PGAM5 (PGAM family member 5, mitochondrial serine/threonine protein phosphatase)
- SF3A2 (splicing factor 3a subunit 2)
- KANK1 (KN motif and ankyrin repeat domains 1)
- CIROZ (ciliated left-right organizer protein containing ZP-N domains)
- EPB41L2 (erythrocyte membrane protein band 4.1 like 2)
- PTMA (prothymosin alpha)
- SEC24A (SEC24 homolog A, COPII component)
- SLC20A2 (solute carrier family 20 member 2)
- GPR132 (G protein-coupled receptor 132)
- VAMP5 (vesicle associated membrane protein 5)
- RPL34 (ribosomal protein L34)
- NMI (N-myc and STAT interactor)
- PRPS2 (phosphoribosyl pyrophosphate synthetase 2)
- EPS15 (epidermal growth factor receptor pathway substrate 15)
- MTMR12 (myotubularin related protein 12)
- SNRPA (small nuclear ribonucleoprotein polypeptide A)
- CNPY3 (canopy FGF signaling regulator 3)
- PPP4R2 (protein phosphatase 4 regulatory subunit 2)
- NBAS (NBAS subunit of NRZ tethering complex)
- COX6C (cytochrome c oxidase subunit 6C)
- TRO (trophinin)
- EXOC4 (exocyst complex component 4)
- ASF1B (anti-silencing function 1B histone chaperone)
- SHKBP1 (SH3KBP1 binding protein 1)
- PKN1 (protein kinase N1)
- RAVER2 (ribonucleoprotein, PTB binding 2)
- NOTCH4 (notch receptor 4)
- CEP290 (centrosomal protein 290)
- NUCKS1 (nuclear casein kinase and cyclin dependent kinase substrate 1)
- SCCPDH (saccharopine dehydrogenase (putative))
- VAC14 (VAC14 component of PIKFYVE complex)
- CLTA (clathrin light chain A)
- TINAGL1 (tubulointerstitial nephritis antigen like 1)
- TMCC3 (transmembrane and coiled-coil domain family 3)
- ANKLE2 (ankyrin repeat and LEM domain containing 2)
- CDK5R2 (cyclin dependent kinase 5 regulatory subunit 2)
- HELZ (helicase with zinc finger)
- ADRM1 (ADRM1 26S proteasome ubiquitin receptor)
- MINK1 (misshapen like kinase 1)
- SNX5 (sorting nexin 5)
- LOC105369341 (uncharacterized LOC105369341)
- CEP295NL (CEP295 N-terminal like)
- MT-ATP6 (mitochondrially encoded ATP synthase 6)
- RBX1 (ring-box 1)
- TMSB4Y (thymosin beta 4 Y-linked)
- NDUFA1 (NADH:ubiquinone oxidoreductase subunit A1)
- CXADR (CXADR cell adhesion molecule)
- PRPSAP2 (phosphoribosyl pyrophosphate synthetase associated protein 2)
- RANBP6 (RAN binding protein 6)
- SUPT7L (SPT7 like, STAGA complex subunit gamma)
- UNC119B (unc-119 lipid binding chaperone B)
- ABCB6 (ATP binding cassette subfamily B member 6 (LAN blood group))
- FILIP1L (filamin A interacting protein 1 like)
- C19orf25 (chromosome 19 open reading frame 25)
- RCOR3 (REST corepressor 3)
- MCFD2 (multiple coagulation factor deficiency 2, ER cargo receptor complex subunit)
- CCSER2 (coiled-coil serine rich protein 2)
- MTPN (myotrophin)
- SLC25A35 (solute carrier family 25 member 35)
